Organism: Rattus norvegicus
Source: Rat Genome Database disease ontology annotations
Evidence codes: IEP expression pattern

Genes annotated directly (1):
- Il1b (interleukin 1 beta): IEP PMID:23228325

Disease: Neutropenic Enterocolitis
A syndrome characterized by inflammation in the ILEUM, the CECUM, and the ASCENDING COLON. It is observed in cancer patients with CHEMOTHERAPY-induced NEUTROPENIA or in other immunocompromised individuals (IMMUNOCOMPROMISED HOST).
Identifier: DOID:9002503
Synonyms: Ileocecal Syndrome
Parent terms: is a syndrome; is a Enterocolitis
